Fructose galactose metabolism
Rattus norvegicus, PANTHER Pathway, Enrichment Map gene sets

Identifier: P02744
Note: members projected from human orthologs

Genes (7):
Aldoa, Aldob, Aldoc, Gale, Galt, Hk2, Khk
